PHF13 (Homo sapiens): relations recorded in curated interaction databases

PHF13 interacts with BLVRA (BioGRID) [PMID 33961781]; CPTP (IntAct/BioGRID) [PMID 21988832]; DNASE1L2 (IntAct/BioGRID) [PMID 26186194, 28514442, 33961781]; KDM1A (BioGRID) [PMID 24981860]; PHF21B (IntAct/BioGRID) [PMID 24981860]; PPIE (IntAct/BioGRID) [PMID 26186194, 28514442, 33961781]; RCOR1 (BioGRID) [PMID 24981860]; RCOR3 (BioGRID) [PMID 24981860]; SIN3A (IntAct/BioGRID) [PMID 24981860]; TBX20 (IntAct/BioGRID) [PMID 26186194, 28514442, 33961781].